# bHLH122 binding targets

Organism: Arabidopsis thaliana
Source: Plant Cistrome DAP-seq (O'Malley et al. 2016)
Assay: DAP-seq on native, methylated leaf genomic DNA
Peaks: 10050
Target rule: peak summit from 1,000 bp upstream to 200 bp downstream of the gene start

Genes with a peak near their start (2751):
3BETAHSD/D1, 4CL3, 5PTASE13, AAE18, ABCA1, ABCA4, ABCB1, ABCB11, ABCB21, ABCC5, ABCG25, ABCG26, ABCG33, ABCG42, ABCI14, ABCI18, ABIL1, ABR1, ACA8, ACBP5, ACD11, ACD6, ACHT2, ACL, ACL5,
ACR1, ACR12, ACR9, ADC2, ADF7, ADF8, ADH1, ADK1, AFO, AFP2, AFP3, AGF2, AGG2, AGL101, AGL26, AGL29, AGL41, AGL44, AGL61, AGL99, AGP3, AGP31, AGP41, AGT3, AHG2,
AHP4, AIR12, AIR9, AK-HSDH I, AKR4C10, AL5, AL7, ALD1, ALDH22A1, ALMT1, ALN, ANN5, ANN6, AO1, AOP3, AOX1C, APE1, APG1, APK4, APPR6, APS1, APS2, APT5, AQI, ARA-2,
ARFB1C, ARGOS, ARI13, ARI5, ARK2, ARL, ARP4A, AS2, ASML2, ASN1, ASPGB1, AT-HSFA7B, AT1G01270, AT1G01440, AT1G01448, AT1G01725, AT1G02020, AT1G02070, AT1G02074, AT1G02080, AT1G02180, AT1G02210, AT1G02630, AT1G02660, AT1G02670,
AT1G02890, AT1G03180, AT1G03290, AT1G03560, AT1G03760, AT1G03910, AT1G04040, AT1G04280, AT1G04290, AT1G04295, AT1G04320, AT1G04430, AT1G04470, AT1G04480, AT1G04778, AT1G04890, AT1G04900, AT1G04910, AT1G05136, AT1G05140, AT1G05250, AT1G05430, AT1G05730, AT1G05835, AT1G05910,
AT1G05925, AT1G05930, AT1G06135, AT1G06250, AT1G06590, AT1G06610, AT1G06620, AT1G06830, AT1G07050, AT1G07080, AT1G07135, AT1G07330, AT1G07550, AT1G07560, AT1G07590, AT1G07660, AT1G07680, AT1G07705, AT1G08050, AT1G08590, AT1G08940, AT1G08950, AT1G09026, AT1G09157, AT1G09200,
AT1G09510, AT1G09520, AT1G09620, AT1G09625, AT1G09650, AT1G09690, AT1G09710, AT1G09730, AT1G10040, AT1G10095, AT1G10150, AT1G10390, AT1G10400, AT1G10657, AT1G10820, AT1G11175, AT1G11300, AT1G11330, AT1G11410, AT1G11480, AT1G11700, AT1G11780, AT1G11960, AT1G11970, AT1G12020,
AT1G12030, AT1G12100, AT1G12310, AT1G12320, AT1G12423, AT1G12620, AT1G13240, AT1G13480, AT1G13640, AT1G13750, AT1G14010, AT1G14020, AT1G14120, AT1G14210, AT1G14345, AT1G14490, AT1G14500, AT1G15140, AT1G15150, AT1G15165, AT1G15170, AT1G15175, AT1G15180, AT1G15320, AT1G15330,
AT1G15370, AT1G15850, AT1G15860, AT1G16230, AT1G16510, AT1G16630, AT1G16635, AT1G16640, AT1G16740, AT1G16830, AT1G16916, AT1G17350, AT1G18170, AT1G18390, AT1G18820, AT1G19000, AT1G19010, AT1G19070, AT1G19190, AT1G19200, AT1G19310, AT1G19400, AT1G19680, AT1G19740, AT1G20015,
AT1G20120, AT1G20210, AT1G20550, AT1G20770, AT1G20870, AT1G20875, AT1G20890, AT1G20967, AT1G20970, AT1G21050, AT1G21340, AT1G21670, AT1G21780, AT1G21830, AT1G21940, AT1G22067, AT1G22100, AT1G22190, AT1G22550, AT1G22570, AT1G22750, AT1G22810, AT1G23160, AT1G23390, AT1G23640,
AT1G23720, AT1G23880, AT1G24010, AT1G24030, AT1G25275, AT1G25375, AT1G26100, AT1G26200, AT1G26235, AT1G26250, AT1G26515, AT1G26540, AT1G26761, AT1G27213, AT1G27300, AT1G27921, AT1G28040, AT1G28540, AT1G28610, AT1G28840, AT1G28850, AT1G28860, AT1G28870, AT1G29080, AT1G29090,
AT1G29179, AT1G29250, AT1G29357, AT1G29420, AT1G29430, AT1G29480, AT1G29490, AT1G29730, AT1G29780, AT1G29850, AT1G30016, AT1G30160, AT1G30720, AT1G31050, AT1G31540, AT1G31760, AT1G32460, AT1G32520, AT1G32720, AT1G32730, AT1G32910, AT1G32920, AT1G33080, AT1G33360, AT1G33475,
AT1G33480, AT1G33709, AT1G33710, AT1G33790, AT1G33900, AT1G33930, AT1G34046, AT1G34060, AT1G34270, AT1G34280, AT1G34320, AT1G35350, AT1G35830, AT1G36640, AT1G44080, AT1G44810, AT1G44970, AT1G45163, AT1G45246, AT1G47280, AT1G47350, AT1G47395, AT1G48010, AT1G48360, AT1G48560,
AT1G48590, AT1G48610, AT1G48640, AT1G48745, AT1G48840, AT1G49015, AT1G49380, AT1G49830, AT1G49832, AT1G49850, AT1G49960, AT1G50020, AT1G50575, AT1G50580, AT1G50650, AT1G50750, AT1G51210, AT1G51405, AT1G51550, AT1G51805, AT1G52060, AT1G52220, AT1G52450, AT1G53340, AT1G53345,
AT1G53410, AT1G53542, AT1G53600, AT1G53633, AT1G53635, AT1G53935, AT1G54095, AT1G54110, AT1G54217, AT1G55230, AT1G55365, AT1G55380, AT1G55440, AT1G55760, AT1G55950, AT1G56120, AT1G56145, AT1G56242, AT1G56620, AT1G56700, AT1G57613, AT1G58037, AT1G58110, AT1G60095, AT1G60110,
AT1G60580, AT1G60900, AT1G60910, AT1G60970, AT1G61065, AT1G61840, AT1G61970, AT1G62120, AT1G62181, AT1G63250, AT1G63340, AT1G63880, AT1G64190, AT1G64310, AT1G64385, AT1G64450, AT1G64490, AT1G64800, AT1G65010, AT1G65270, AT1G65486, AT1G65560, AT1G65830, AT1G65985, AT1G66060,
AT1G66100, AT1G66440, AT1G66910, AT1G66920, AT1G66930, AT1G66940, AT1G67390, AT1G67430, AT1G67455, AT1G67530, AT1G67635, AT1G67700, AT1G67890, AT1G67900, AT1G67950, AT1G68180, AT1G68230, AT1G68238, AT1G68300, AT1G68440, AT1G68470, AT1G68568, AT1G68585, AT1G68730, AT1G68770,
AT1G68810, AT1G68820, AT1G68920, AT1G68935, AT1G69210, AT1G69480, AT1G69520, AT1G69526, AT1G69587, AT1G69890, AT1G70250, AT1G71110, AT1G71430, AT1G71460, AT1G71470, AT1G71500, AT1G71520, AT1G71730, AT1G71840, AT1G71866, AT1G72110, AT1G72120, AT1G72130, AT1G72416, AT1G72620,
AT1G72852, AT1G72855, AT1G72900, AT1G72910, AT1G73110, AT1G73240, AT1G73400, AT1G73650, AT1G73860, AT1G73900, AT1G73950, AT1G74140, AT1G74240, AT1G74290, AT1G74360, AT1G74410, AT1G75170, AT1G75335, AT1G75530, AT1G75550, AT1G75960, AT1G75980, AT1G76190, AT1G76230, AT1G76240,
AT1G76270, AT1G76330, AT1G76350, AT1G76700, AT1G77060, AT1G77138, AT1G77170, AT1G77190, AT1G77340, AT1G77350, AT1G77370, AT1G77480, AT1G77600, AT1G77655, AT1G77670, AT1G77750, AT1G78010, AT1G78020, AT1G78030, AT1G78140, AT1G78150, AT1G78190, AT1G78200, AT1G78265, AT1G78400,
AT1G78730, AT1G78880, AT1G78882, AT1G78890, AT1G78940, AT1G79630, AT1G80000, AT1G80030, AT1G80290, AT1G80320, AT1G80380, AT1G80440, AT1G80530, AT1G80580, AT1G80610, AT1G80620, AT1G80630, AT1G80640, AT1G80690, AT1G80700, AT1G80880, AT1G80980, AT1G80990, AT2G01023, AT2G01160,
AT2G01210, AT2G01220, AT2G01300, AT2G01370, AT2G01440, AT2G01510, AT2G01755, AT2G01900, AT2G01920, AT2G02570, AT2G02660, AT2G02680, AT2G03230, AT2G03240, AT2G03360, AT2G03470, AT2G03660, AT2G03667, AT2G03690, AT2G03700, AT2G03740, AT2G03822, AT2G04046, AT2G04300, AT2G04378,
AT2G04390, AT2G04410, AT2G04420, AT2G04795, AT2G04860, AT2G05250, AT2G05330, AT2G05720, AT2G05910, AT2G10014, AT2G10340, AT2G10921, AT2G13125, AT2G13273, AT2G13900, AT2G13950, AT2G14060, AT2G14635, AT2G14846, AT2G15280, AT2G15325, AT2G15327, AT2G15500, AT2G15640, AT2G15780,
AT2G16230, AT2G16240, AT2G16385, AT2G16450, AT2G16520, AT2G16660, AT2G17033, AT2G17060, AT2G17150, AT2G17170, AT2G17190, AT2G17280, AT2G17525, AT2G17530, AT2G17600, AT2G18162, AT2G18193, AT2G18360, AT2G18420, AT2G18540, AT2G18590, AT2G18860, AT2G18910, AT2G19050, AT2G19060,
AT2G19180, AT2G19210, AT2G19230, AT2G20440, AT2G20453, AT2G20562, AT2G20605, AT2G20613, AT2G20720, AT2G20725, AT2G20740, AT2G20830, AT2G20835, AT2G20870, AT2G20921, AT2G21045, AT2G21350, AT2G21360, AT2G21550, AT2G21640, AT2G21820, AT2G22370, AT2G22426, AT2G22790, AT2G23040,
AT2G23300, AT2G23440, AT2G23650, AT2G23690, AT2G23790, AT2G23945, AT2G24130, AT2G24370, AT2G24380, AT2G24390, AT2G24550, AT2G24600, AT2G24650, AT2G25010, AT2G25130, AT2G25260, AT2G25400, AT2G25460, AT2G26780, AT2G26920, AT2G27280, AT2G27285, AT2G27320, AT2G27410, AT2G27500,
AT2G27560, AT2G27570, AT2G27590, AT2G27775, AT2G28080, AT2G28120, AT2G28130, AT2G28710, AT2G28780, AT2G28960, AT2G28970, AT2G29020, AT2G29290, AT2G29510, AT2G29590, AT2G30000, AT2G30032, AT2G30540, AT2G30730, AT2G31100, AT2G31130, AT2G31210, AT2G31345, AT2G31610, AT2G31985,
AT2G32020, AT2G32050, AT2G32210, AT2G32320, AT2G32340, AT2G32350, AT2G32415, AT2G32580, AT2G33255, AT2G33440, AT2G33705, AT2G33780, AT2G33855, AT2G34020, AT2G34080, AT2G34510, AT2G34700, AT2G34840, AT2G35290, AT2G35382, AT2G35384, AT2G35387, AT2G35430, AT2G35736, AT2G35744,
AT2G35747, AT2G35750, AT2G35760, AT2G35795, AT2G35945, AT2G36110, AT2G36200, AT2G36280, AT2G36370, AT2G36810, AT2G36815, AT2G36885, AT2G37510, AT2G37520, AT2G37530, AT2G37555, AT2G37600, AT2G37780, AT2G38304, AT2G38465, AT2G38544, AT2G38660, AT2G38730, AT2G38830, AT2G38950,
AT2G39280, AT2G39415, AT2G39445, AT2G39560, AT2G39650, AT2G39670, AT2G39690, AT2G39980, AT2G40113, AT2G40130, AT2G40200, AT2G40290, AT2G40800, AT2G40802, AT2G40820, AT2G40925, AT2G41225, AT2G41473, AT2G41705, AT2G41840, AT2G41870, AT2G41980, AT2G41990, AT2G42060, AT2G42180,
AT2G42190, AT2G42520, AT2G42860, AT2G42955, AT2G43018, AT2G43140, AT2G43220, AT2G43300, AT2G43310, AT2G43730, AT2G43880, AT2G43960, AT2G44120, AT2G44280, AT2G44370, AT2G44630, AT2G44920, AT2G45010, AT2G45100, AT2G45180, AT2G45290, AT2G45434, AT2G45520, AT2G45610, AT2G45685,
AT2G45930, AT2G46250, AT2G46320, AT2G46380, AT2G46420, AT2G46455, AT2G46460, AT2G46640, AT2G46787, AT2G46810, AT2G46910, AT2G47100, AT2G47115, AT2G47310, AT2G47320, AT2G47530, AT2G47560, AT2G47630, AT2G47690, AT2G47844, AT2G47850, AT2G47880, AT3G01175, AT3G01190, AT3G01202,
AT3G01710, AT3G01720, AT3G01740, AT3G01880, AT3G02065, AT3G02390, AT3G02450, AT3G02460, AT3G02590, AT3G02640, AT3G02645, AT3G02960, AT3G03040, AT3G03100, AT3G03773, AT3G03852, AT3G03890, AT3G04050, AT3G04140, AT3G04300, AT3G04410, AT3G04732, AT3G05160, AT3G05230, AT3G05260,
AT3G05425, AT3G05510, AT3G05600, AT3G05602, AT3G05625, AT3G05675, AT3G05741, AT3G05746, AT3G05830, AT3G05900, AT3G05910, AT3G05950, AT3G05975, AT3G06170, AT3G06200, AT3G06335, AT3G06410, AT3G06460, AT3G06670, AT3G06990, AT3G07055, AT3G07140, AT3G07185, AT3G07190, AT3G07195,
AT3G07250, AT3G07290, AT3G07310, AT3G07440, AT3G07460, AT3G07550, AT3G07600, AT3G08020, AT3G08670, AT3G08680, AT3G09000, AT3G09020, AT3G09330, AT3G09405, AT3G09750, AT3G09760, AT3G09830, AT3G09850, AT3G09863, AT3G10415, AT3G10590, AT3G10750, AT3G10840, AT3G10845, AT3G10900,
AT3G11110, AT3G11165, AT3G11370, AT3G11415, AT3G11420, AT3G11530, AT3G11780, AT3G11800, AT3G12320, AT3G12340, AT3G12350, AT3G12620, AT3G13040, AT3G13070, AT3G13140, AT3G13403, AT3G13404, AT3G13430, AT3G13500, AT3G13662, AT3G13672, AT3G13760, AT3G13830, AT3G13980, AT3G14100,
AT3G14120, AT3G14330, AT3G14340, AT3G14410, AT3G14430, AT3G14431, AT3G14460, AT3G14470, AT3G14560, AT3G14580, AT3G14750, AT3G14760, AT3G14820, AT3G14860, AT3G14870, AT3G14880, AT3G14890, AT3G14981, AT3G15055, AT3G15351, AT3G15356, AT3G15640, AT3G15750, AT3G16280, AT3G16350,
AT3G16565, AT3G16610, AT3G16670, AT3G16990, AT3G17155, AT3G17365, AT3G17580, AT3G17712, AT3G17720, AT3G17890, AT3G18240, AT3G18840, AT3G19030, AT3G19035, AT3G19120, AT3G19400, AT3G19430, AT3G19500, AT3G19530, AT3G19615, AT3G19890, AT3G20030, AT3G20155, AT3G20180, AT3G20350,
AT3G20395, AT3G20640, AT3G20820, AT3G21080, AT3G21338, AT3G21351, AT3G21371, AT3G21380, AT3G21460, AT3G21530, AT3G21590, AT3G22050, AT3G22160, AT3G22290, AT3G22421, AT3G22510, AT3G22540, AT3G22910, AT3G23600, AT3G23620, AT3G23650, AT3G23660, AT3G23750, AT3G24150, AT3G24513,
AT3G24600, AT3G24780, AT3G25014, AT3G25221, AT3G25270, AT3G25510, AT3G26020, AT3G26080, AT3G26140, AT3G26235, AT3G26430, AT3G26510, AT3G26511, AT3G26700, AT3G26820, AT3G26920, AT3G26935, AT3G27030, AT3G27040, AT3G27328, AT3G27390, AT3G27480, AT3G27490, AT3G27500, AT3G27680,
AT3G27950, AT3G28020, AT3G28480, AT3G28520, AT3G28650, AT3G28700, AT3G28830, AT3G29310, AT3G30705, AT3G36659, AT3G43170, AT3G43670, AT3G43829, AT3G43960, AT3G44010, AT3G44020, AT3G44280, AT3G45160, AT3G45410, AT3G45460, AT3G45530, AT3G45660, AT3G45720, AT3G45730, AT3G46260,
AT3G46300, AT3G46310, AT3G46350, AT3G46370, AT3G46400, AT3G46410, AT3G46450, AT3G46490, AT3G46630, AT3G46666, AT3G46668, AT3G46680, AT3G46720, AT3G46800, AT3G46810, AT3G46880, AT3G47070, AT3G47090, AT3G47100, AT3G47160, AT3G47170, AT3G47210, AT3G47341, AT3G47560, AT3G47570,
AT3G47580, AT3G47800, AT3G47890, AT3G47980, AT3G48140, AT3G48440, AT3G48550, AT3G48800, AT3G48830, AT3G49080, AT3G49270, AT3G49300, AT3G49550, AT3G49730, AT3G49744, AT3G50010, AT3G50180, AT3G50350, AT3G50373, AT3G50560, AT3G51171, AT3G51190, AT3G51350, AT3G51390, AT3G51950,
AT3G52130, AT3G52530, AT3G52800, AT3G52900, AT3G52905, AT3G52941, AT3G52950, AT3G53080, AT3G53235, AT3G53380, AT3G53390, AT3G53550, AT3G53770, AT3G54000, AT3G54070, AT3G54500, AT3G54520, AT3G54910, AT3G55190, AT3G55490, AT3G55605, AT3G55900, AT3G55910, AT3G56230, AT3G56320,
AT3G56330, AT3G56370, AT3G56891, AT3G56900, AT3G57250, AT3G57320, AT3G57680, AT3G57770, AT3G57810, AT3G58000, AT3G58035, AT3G58080, AT3G58090, AT3G58200, AT3G58210, AT3G58220, AT3G58270, AT3G58280, AT3G58330, AT3G58360, AT3G58540, AT3G58550, AT3G58640, AT3G58700, AT3G58800,
AT3G58820, AT3G58830, AT3G58877, AT3G58880, AT3G58890, AT3G58940, AT3G58960, AT3G59068, AT3G59190, AT3G59230, AT3G59440, AT3G59540, AT3G59570, AT3G59750, AT3G59850, AT3G59890, AT3G60210, AT3G60290, AT3G60318, AT3G60410, AT3G60660, AT3G60760, AT3G60805, AT3G60810, AT3G61270,
AT3G61300, AT3G61389, AT3G61571, AT3G61900, AT3G62040, AT3G62050, AT3G62120, AT3G62360, AT3G62930, AT3G63040, AT3G63233, AT3G63340, AT3G63380, AT3G63445, AT4G00200, AT4G00320, AT4G00525, AT4G00920, AT4G00990, AT4G01240, AT4G01245, AT4G01280, AT4G01355, AT4G01735, AT4G01740,
AT4G02190, AT4G02200, AT4G02465, AT4G02650, AT4G02690, AT4G02820, AT4G03020, AT4G03340, AT4G03410, AT4G03440, AT4G03443, AT4G03500, AT4G03620, AT4G03630, AT4G03635, AT4G03965, AT4G04360, AT4G04370, AT4G04745, AT4G04953, AT4G05400, AT4G05494, AT4G06534, AT4G06599, AT4G07666,
AT4G07940, AT4G08250, AT4G08455, AT4G09040, AT4G09432, AT4G09560, AT4G09890, AT4G10010, AT4G10420, AT4G10820, AT4G11040, AT4G11170, AT4G11550, AT4G11900, AT4G12270, AT4G12370, AT4G12580, AT4G12680, AT4G13030, AT4G13180, AT4G13500, AT4G13760, AT4G13790, AT4G14160, AT4G14548,
AT4G14970, AT4G15070, AT4G15075, AT4G15096, AT4G15150, AT4G15160, AT4G15520, AT4G15680, AT4G15715, AT4G15750, AT4G16090, AT4G16180, AT4G16190, AT4G16355, AT4G16410, AT4G16500, AT4G16510, AT4G16530, AT4G16807, AT4G17085, AT4G17260, AT4G17280, AT4G17470, AT4G17718, AT4G17810,
AT4G17990, AT4G18030, AT4G18205, AT4G18220, AT4G18340, AT4G18540, AT4G18820, AT4G18823, AT4G18950, AT4G18970, AT4G19250, AT4G19430, AT4G19470, AT4G19630, AT4G19820, AT4G19860, AT4G19865, AT4G20230, AT4G20350, AT4G20420, AT4G20920, AT4G21170, AT4G21213, AT4G21870, AT4G21880,
AT4G21950, AT4G22460, AT4G22490, AT4G22517, AT4G22592, AT4G22840, AT4G22980, AT4G23050, AT4G23370, AT4G23380, AT4G23490, AT4G23680, AT4G23770, AT4G24015, AT4G24110, AT4G24430, AT4G24600, AT4G24760, AT4G24790, AT4G24860, AT4G25030, AT4G25160, AT4G25600, AT4G25670, AT4G25672,
AT4G25680, AT4G25719, AT4G25790, AT4G25870, AT4G25980, AT4G26130, AT4G26190, AT4G26240, AT4G26340, AT4G26488, AT4G26860, AT4G26960, AT4G27130, AT4G27220, AT4G27250, AT4G27280, AT4G27510, AT4G27560, AT4G27740, AT4G27745, AT4G27885, AT4G27890, AT4G27900, AT4G28085, AT4G28290,
AT4G28360, AT4G28703, AT4G28815, AT4G29090, AT4G29120, AT4G29415, AT4G30060, AT4G30150, AT4G30320, AT4G30490, AT4G30500, AT4G30640, AT4G30825, AT4G30993, AT4G31020, AT4G31070, AT4G31080, AT4G31130, AT4G31136, AT4G31240, AT4G31248, AT4G31260, AT4G31310, AT4G31441, AT4G31460,
AT4G31875, AT4G32030, AT4G32080, AT4G32140, AT4G32175, AT4G32190, AT4G32290, AT4G32680, AT4G32750, AT4G32760, AT4G32820, AT4G32960, AT4G33060, AT4G33467, AT4G33590, AT4G33890, AT4G33910, AT4G33920, AT4G34270, AT4G34272, AT4G34280, AT4G34380, AT4G34550, AT4G34670, AT4G34810,
AT4G35510, AT4G35710, AT4G35850, AT4G36010, AT4G36052, AT4G36150, AT4G36560, AT4G36600, AT4G36648, AT4G36700, AT4G36770, AT4G36850, AT4G36860, AT4G36980, AT4G37022, AT4G37440, AT4G37445, AT4G37480, AT4G37608, AT4G37900, AT4G38060, AT4G38545, AT4G38550, AT4G38820, AT4G38825,
AT4G38840, AT4G39020, AT4G39404, AT4G39610, AT4G39615, AT4G39700, AT4G39745, AT4G40000, AT4G40011, AT4G40065, AT4G40070, AT5G01010, AT5G01015, AT5G01070, AT5G01215, AT5G01350, AT5G01590, AT5G01610, AT5G01860, AT5G01881, AT5G01910, AT5G02385, AT5G02430, AT5G02650, AT5G02811,
AT5G02860, AT5G02890, AT5G03120, AT5G03350, AT5G03360, AT5G03500, AT5G03600, AT5G03620, AT5G03700, AT5G03837, AT5G03890, AT5G04045, AT5G04238, AT5G04320, AT5G04390, AT5G04520, AT5G04750, AT5G04780, AT5G05010, AT5G05060, AT5G05430, AT5G05450, AT5G05640, AT5G05820, AT5G05830,
AT5G05890, AT5G06570, AT5G06630, AT5G06670, AT5G06930, AT5G06970, AT5G06980, AT5G07090, AT5G07152, AT5G07940, AT5G08270, AT5G08300, AT5G08350, AT5G08520, AT5G08720, AT5G09280, AT5G09290, AT5G09850, AT5G10130, AT5G10290, AT5G10690, AT5G10730, AT5G10740, AT5G10745, AT5G10770,
AT5G10780, AT5G10800, AT5G10820, AT5G10830, AT5G10970, AT5G11000, AT5G11400, AT5G11650, AT5G11680, AT5G11810, AT5G11910, AT5G11970, AT5G12000, AT5G12420, AT5G13210, AT5G13230, AT5G13760, AT5G13810, AT5G13890, AT5G13900, AT5G13917, AT5G13940, AT5G14020, AT5G14030, AT5G14090,
AT5G14110, AT5G14120, AT5G14150, AT5G14730, AT5G14910, AT5G15280, AT5G15320, AT5G15790, AT5G15845, AT5G15853, AT5G16170, AT5G16200, AT5G16235, AT5G16240, AT5G16280, AT5G16450, AT5G17080, AT5G17360, AT5G17570, AT5G17830, AT5G18255, AT5G18340, AT5G18370, AT5G18430, AT5G18755,
AT5G18780, AT5G18910, AT5G18920, AT5G19340, AT5G19473, AT5G19480, AT5G19485, AT5G19760, AT5G19860, AT5G19890, AT5G19930, AT5G20050, AT5G20080, AT5G20165, AT5G20190, AT5G20220, AT5G20500, AT5G20550, AT5G20670, AT5G20790, AT5G21105, AT5G21910, AT5G21950, AT5G22080, AT5G22140,
AT5G22150, AT5G22160, AT5G22540, AT5G22545, AT5G22560, AT5G22580, AT5G22870, AT5G23160, AT5G23240, AT5G23360, AT5G23470, AT5G23510, AT5G23535, AT5G23870, AT5G24170, AT5G24180, AT5G24205, AT5G24480, AT5G24610, AT5G25280, AT5G25290, AT5G25320, AT5G25800, AT5G25840, AT5G26010,
AT5G26200, AT5G26220, AT5G26710, AT5G26749, AT5G26850, AT5G27290, AT5G27300, AT5G27310, AT5G27460, AT5G27560, AT5G27760, AT5G28500, AT5G28610, AT5G28630, AT5G28720, AT5G28960, AT5G35090, AT5G35450, AT5G35480, AT5G35732, AT5G37150, AT5G37170, AT5G37230, AT5G37270, AT5G37320,
AT5G37351, AT5G37474, AT5G37690, AT5G37760, AT5G38010, AT5G38040, AT5G38160, AT5G38180, AT5G38195, AT5G38210, AT5G38500, AT5G38570, AT5G38700, AT5G38780, AT5G38895, AT5G38950, AT5G39080, AT5G39350, AT5G39365, AT5G39370, AT5G39471, AT5G39730, AT5G40070, AT5G40090, AT5G40100,
AT5G40250, AT5G40500, AT5G40690, AT5G40847, AT5G41109, AT5G41280, AT5G41774, AT5G41780, AT5G42110, AT5G42203, AT5G42290, AT5G42510, AT5G42655, AT5G42760, AT5G42940, AT5G42957, AT5G42960, AT5G42965, AT5G43180, AT5G43190, AT5G43550, AT5G44000, AT5G44020, AT5G44283, AT5G44286,
AT5G44310, AT5G44380, AT5G44569, AT5G44570, AT5G44585, AT5G44920, AT5G45113, AT5G45220, AT5G45410, AT5G45510, AT5G45660, AT5G45670, AT5G45690, AT5G45700, AT5G46040, AT5G46450, AT5G46490, AT5G46510, AT5G46780, AT5G46960, AT5G47350, AT5G47420, AT5G47460, AT5G47550, AT5G47600,
AT5G47920, AT5G48350, AT5G48420, AT5G48430, AT5G48480, AT5G48510, AT5G48530, AT5G48830, AT5G49060, AT5G49180, AT5G49200, AT5G49210, AT5G49320, AT5G49334, AT5G49665, AT5G49760, AT5G49950, AT5G50020, AT5G50100, AT5G50310, AT5G50460, AT5G50880, AT5G50890, AT5G50900, AT5G51055,
AT5G51190, AT5G51340, AT5G52020, AT5G52080, AT5G52370, AT5G52580, AT5G52660, AT5G52710, AT5G52740, AT5G52760, AT5G52780, AT5G52790, AT5G52810, AT5G52840, AT5G52975, AT5G53240, AT5G53310, AT5G53360, AT5G53742, AT5G54370, AT5G54720, AT5G54760, AT5G54880, AT5G54940, AT5G55150,
AT5G55180, AT5G55360, AT5G55450, AT5G55460, AT5G55680, AT5G55690, AT5G55770, AT5G55780, AT5G56260, AT5G56325, AT5G56730, AT5G56800, AT5G57210, AT5G57567, AT5G57747, AT5G57790, AT5G57970, AT5G58020, AT5G58030, AT5G58412, AT5G58540, AT5G58660, AT5G59080, AT5G59170, AT5G59350,
AT5G59450, AT5G59650, AT5G59680, AT5G59732, AT5G59840, AT5G60080, AT5G60400, AT5G60590, AT5G61180, AT5G61370, AT5G61412, AT5G61490, AT5G61560, AT5G61590, AT5G61605, AT5G61610, AT5G61680, AT5G62280, AT5G62360, AT5G62420, AT5G62800, AT5G63180, AT5G63490, AT5G63500, AT5G63900,
AT5G63930, AT5G64401, AT5G64430, AT5G64590, AT5G65100, AT5G65180, AT5G65274, AT5G65300, AT5G65305, AT5G65380, AT5G65520, AT5G65860, AT5G65925, AT5G65980, AT5G66052, AT5G66270, AT5G66420, AT5G66470, AT5G66550, AT5G66780, AT5G66810, AT5G66830, AT5G66985, AT5G67090, AT5G67120,
AT5G67130, AT5G67350, AT5G67455, AT5G67550, AT5G67630, AT7SL-1, ATBRXL2, ATCHX1, ATCHX13, ATCRT1, ATE2, ATG18B, ATG18C, ATG2, ATGP4, ATGSTF13, ATHB54, ATK1, AtPOT1b, ATRER1C1, ATRZ-1A, ATS1, ATSRL1, ATTRX4, ATVPS33,
AUR1, AXR4, BAG3, BAN, BASL, BBX14, BBX21, BBX28, BCA4, BCA6, BCAT3, BCDH BETA1, BCS1, BES1, BET9, BETA-OHASE 2, BETA-TIP, BG3, BGAL12, BGAL14, BGAL17, BGLU11, BGLU19, BGLU2, BGLU40,
BIL4, BLH5, BMY3, BOA, BON1, BOR5, BPM2, BPS1, BRCC36A, BRH1, BRU6, BRX-LIKE3, BSK1, BSMT1, BUB3.1, BUG22, BXL2, bZIP2, bZIP3, BZO1, C/VIF2, CAF1a, CALS1, CAM9, CASP1,
CAT5, CAT8, CAX11, CAX2, CAX4, CAX7, CBF2, CBL6, CBSX5, CCA1, CCB1, CCD1, CCMH, CCR2, CDC20.1, CDKB2;2, CDS1, CDS5, CDSP32, CEG, CER1, CER2, CES101, CESA10, CGLD27,
CGR3, ChiC, CHL-CPN10, CHR38, CHUP1, CHX17, CHX6A, CIA2, CIP8, CIPK12, CIPK15, CIPK3, ckl10, CKL6, CKX2, CKX4, CLE2, CLE22, CLPP4, CLT3, CM3, CMPG1, CMPG2, CNGC12, CNGC5,
CO, COBL5, COL1, COL2, COR413-PM1, CP1, cpHsc70-1, CPK26, CPK27, CPL3, Cpn60beta4, CPT, CRCK1, CRD1, CRF2, CRF6, CRK1, CRK2, CRK26, CRK28, CRK29, CRK3, CRK30, CRK5, CRK6,
CRLK2, CRR22, CRTISO, CSLA03, CSLA07, CSLA11, CSLC5, CSR1, CSY3, CuAO1, CVP2, cwINV6, CXE18, CYCA3;3, CYCJ18, CYCP4;1, CYN, CYP702A2, CYP702A8, CYP705A12, CYP705A18, CYP705A21, CYP705A24, CYP71A12, CYP71A18,
CYP71A23, CYP71B7, CYP71B9, CYP72A7, CYP76C2, CYP77A5P, CYP81F2, CYP83A1, CYP91A2, CYP96A11, CYP97B3, CYSC1, DAL1, DEG2, DET2, DFL2, DHAR3, DHNAT1, DIN10, DIN11, DIP2, DOF2.4, DOT1, DPA, DPMS2,
DREB2A, DRG1, DRIP1, DRM2, DRS1, DSI-1VOC, DTA4, DUR, DVL21, E2F3, EARLI1, EBF1, EBF2, ECA4, ECHIA, ECT4, ECT8, EDA32, EDA36, EDA39, EDF3, EER5, EGY3, eIF4E3, eIFiso4G1,
EIN2, EIN4, ELC, ELF6, ELF7, ELIP2, EM1, emb1067, EMB1241, EMB1270, EMB1303, emb1441, EMB1586, emb1692, EMB2024, EMB2423, EMB2453, EMB2719, EMB2759, EMB2771, EMB2813, EMB2816, EMB3127, EMB3141, ENDO5,
ENGase85A, ENODL17, ENP, ENT1, EOL1, EPC1, EPF1, ER-ANT1, ERD14, ERD15, ERF-1, ERF110, ERF7, ERF71, ERF73, ERH3, ETP2, ETR1, EXO70D3, EXO70H4, EXPA1, EXPA6, EXPA7, EXPA8, EXPB1,
EXPB6, EXT12, FAAH, FAB1, FAB1A, FAC1, FAD2, FAD7, FAO3, FAS4, FBA2, FBA4, FBA5, FBA7, FC2, FDM3, FER1, Fes1B, FIB1, FK, FKBP15-2, FLA12, FLA13, FLA16, FLA18,
FLA9, FLS2, FLU, FMO GS-OX2, FRS3, FRS5, FT1, FTIP1, FTRA2, ftsh7, FUS12, FYPP3, FZR2, GA2OX8, GAE1, GALS1, GAMT1, GAPA-2, GASA6, GATA1, GAUT12, GAUT13, GAUT6, GAUT7, GCP1,
GCP4, GDAP1, GDH1, GER1, GG1, GGPS3, GGT2, GH3.9, GH9B14, GH9B5, GI, GLB3, GLIP2, GLP10, GMD1, GolS6, GONST3, GOX2, GPAT1, GPAT3, GPAT5, GPAT7, GRF3, GSNAP, GSTL1,
GSTU27, GT13, GulLO4, GUN5, GUS2, GXMT1, HA8, HAE, HAG1, HAM1, HAT2, HAT22, HB1, HB16, HB22, HB24, HBI1, HBP5, HBT, HCC2, HCF243, HCF244, HDG12, HDK, HEC3,
HEME2, hemf2, HHP3, HIK, HIR1, HIR2, HMT3, HOS3-1, HPR3, HR2, HR3, HSC70-1, HSD3, HSFA6B, HSP60-2, HSP81-2, HTA2, HTH, HUB1, HVA22A, HYL1, IAA10, IAA16, IAA32, IAA6,
IAR1, IAR3, IBM1, ICK1, ICL, IDA, IDL2, IGPD, ILA, ILP1, ILR2, IMPA-1, IMPA-5, INVH, IP5PII, iPGAM1, IQD20, ITPK1, JAL22, JAL31, JP630, KAC1, KAI2, KASI, KAT1,
KAT2, KCO2, KCS10, KEA6, KIN10, KIN2, KINESIN-12B, LAC13, LACS1, LACS2, LAF1, LAP3, LBD21, LCD, LCR6, LCR61, LCR67, LCR73, LCR76, LHB1B1, LHB1B2, Lhca5, LHCB2.3, LHCB4.1, LHCB4.2,
LHCB5, LHY, LINC3, LIP1, LLG1, LLG3, LOG6, LOH2, LOL1, LOX1, LOX6, LP1, LPA2, LPAT2, LpxA, LRL3, LRS1, LRX2, LSH6, LSM6B, LTI65, LTO1, LTP, LTP12, LUL4,
LZF1, M10, MAN6, MAP3KA, MAPKKK13, MAPKKK14, MAPKKK17, MBD10, MBD7, MBR2, MC1, MC2, MCM3, MDAR6, MED19A, MED31, MEE21, MEE39, MEE47, MEE9, MEF18, MEF21, MES5, MIR158a, MIR169a,
MIR169b, MIR391, MIR395d, MIR418, MIR829, MIR834, MKK10, MKK9, MLO10, MLP423, MMT, MPK18, MRD1, MRH2, MSR2, MT1A, MT1B, MTM1, MTO1, MUB6, MUR3, MYB10, MYB120, MYB24, MYB32,
MYB37, MYB40, MYB59, MYB60, MYB68, MYB87, NAC014, NAC024, NAC045, NAC057, NAC086, NAC090, NAC101, NAC2, NADP-ME3, NADP-ME4, NAS2, NCED3, NDB3, NDF5, NF-YB6, NF-YC1, NFC5, NFD6, NFU3,
NHL12, NiaP, NIC2, NLP7, NMD3, NOI, NOXY38, NPC6, NPY5, NRAMP6, NRPB6A, NS1, NSI, NSN1, NST-K1, NUC-L1, NUDT21, NUDT24, NUDT9, NUDX25, NUFIP, OCT3, OLI2, OMTF3, OPT6,
ORS1, OSH1, OST1, OTC, OTLD1, OTP80, OTP81, OTP86, OVA5, OWL1, P5CS2, PAA2, PAH2, PAL3, PANB2, PAO2, PAO4, PAO5, PAP85, PAR2, PAS1, PBC2, PBE1, PBP1, PBS1,
PCK1, PCL1, PDAT, PDC3, PDF1, PDF2, PDIL1-1, PDIL5-3, PDLP4, PEPC1, PETC, PEX22, PEX7, PFC1, PFK1, PG1, PGDH, PGK, PGK1, PGP1, PGY1, PHS1, PHT1;9, PHT2;1, PIF7,
PIL6, PIP5K3, PIP5K9, PIRL4, PIRL9, PK1, PKL, PLAT3, PLDALPHA2, PLDP2, PLP8, PLS, PLSP1, PMAT2, PMD1, PMEI2, PMI15, PMI2, PMR5, PMR6, PMS1, PMSR1, PMSR2, POLA2, POLGAMMA2,
PORB, PP2-A10, PP2-A13, PP2-A4, PP2-A5, PP2-B14, PP2-B8, PP2CG1, PPH, PQL3, PRD1, PRN, PRPL35, PRR7, PRR9, PRSL1, PRXCB, PRXR1, PSAH-1, PSAH2, PSBP-1, PSBQ-2, PSBQA, PSBTN, PSP,
PSY1, PSY1R, PTR4, PUB38, PUB49, PUM2, PUM24, PUP10, PUP14, PUP18, PUP5, PUP7, PXN, PYL3, PYL4, PYL5, PYL6, QS, QWRF6, RABA1g, RABA1i, RALF23, RALFL33, RAP2.1, RAP2.11,
RAP2.6, RAP2.9, RBCS2B, RBCS3B, RBL, RBL5, RCA, RCD1, RD21B, RDUF2, RECQI1, REF4, RFC3, RFNR1, RFR1, RGF6, RGXT2, RH1, RHD6, RHF2A, RHL2, RHS13, RING1A, RING1B, RKP,
RL6, RLK4, RLK902, RLP21, RLP30, RLP56, RLP9, RNR1, ROC1, ROC4, ROS4, ROXY2, RPB5C, RPL4, RPM1, RPN5B, RPP13, RPS13A, RPS15, rps15ab, RPS2, RPS5B, RPS9, RRP41, RSH3,
RST1, RSW3, RTFL15, RTFL16, RTFL17, RTFL19, RUL1, SAC8, SAG101, SAG21, SAL1, SAP5, SAPX, SAUL1, SAUR15, SAUR19, SAUR24, SAUR36, SBP2, SBP3, SBPASE, SBT4.12, SCAMP2, scpl16, SCPL49,
SCR, SCRL20, SD1-29, SDG25, SDG29, SDH2-2, SDN3, SDR3, SEC15A, SEN1, SESA1, SETH3, SEX1, SGB1, SGT1A, SHB, SHD, SHN1, SHOC1, SIEL, SIK1, SIR, SKD1, SKIP, SKS1,
sks9, SLD5, SLK1, SNAP33, SNG1, SNRK2.10, SNRK2.7, SNX2b, SPD1, SPDS2, SPL8, SPY, SQD1, SRF2, SRF3, SRF6, SRS2, SSI2, ST4B, STL2P, STN8, STOMAGEN, STP1, STR16, STY17,
STZ, SULTR3;2, SURF1, SUVH3, SVB, SWA1, SWC2, SWEET10, SWI1, SWI3A, SYN3, SYP42, SZF1, TAF12, TAP46, TAPX, TBL12, TBL30, TBL34, TBL4, TBL45, TCP20, TCTP, TDT, TEM1,
TET10, TGA3, THAS1, THO1, Tic20-II, TIL, TIP4;1, TKL, TMAC2, TMK1, TOC1, TOM40, TOP6B, TOZ, TPL, TPPD, TPPG, TPR14, TPS04, TPS13, TRFL4, TRM11, TRM13, TRM23, TRM24,
TRM31, TRN1, TROL, TSA1, TSC10A, TSD2, TSF, TTG1, TUB5, TWN2, U1A, UBC10, UBC16, UBC19, UBP15, UBP26, UBQ10, UBQ6, UCC1, UCH3, UGE1, UGT71C2, UGT71C4, UGT73B3, UGT85A1,
ULI3, ULP1B, UMAMIT10, UMAMIT14, UMAMIT22, UMAMIT37, UMAMIT40, UMAMIT7, UND, UNE1, UP6, UPM1, UPS1, UREG, UVR8, VAB2, VAMP727, VDAC5, VHA-A, VHA-A3, VIN3, VPS25, VPS26A, VPS26B, VPS9A,
VSR1, WAK2, WAKL7, WDR55, WLIM2b, WNK6, WRKY18, WRR4, WTF9, XBAT32, XIK, XTH2, XTH32, XTH9, XTR6, YSL1, ZAC, ZAP1, ZAT11, ZAT6, ZAT7, ZF1, ZF3, ZIP12, ZIP9,
ZW2

Family: bHLH
GEO sample: GSM1925755
